complement component 4A deficiency
Rattus norvegicus, Rat Genome Database disease ontology annotations

A complement deficiency that is characterized by recurrent bacterial infections, caused by C4A deficiency.

Identifier: DOID:0060297
Synonyms: C4AD; C4A Deficiency
Parent terms: is a complement deficiency
Evidence codes: ISO sequence orthology

Genes annotated directly (1):
- C4a (complement C4A (Rodgers blood group)): ISO from CTD; ISO from OMIM; ISO from ClinVar PMID:25741868
